# intermediate filament (GO:0005882)

Organism: Caenorhabditis elegans
Source: WormEnrichr library Coexpression Predicted GO Cellular Component 2018
Set type: genes predicted for the term from their co-expression with genes already linked to it

Genes (167):
acox-1.6, acr-8, act-1, act-5, alg-1, alp-1, apa-2, asb-2, atn-1, B0198.3, bam-2, bar-1, bcf-1, blmp-1, C18B2.5, camt-1, ceh-18, cfi-1, col-99, cpt-4, csq-1, ctsa-2, ctsa-3.1, D2092.4, daf-12,
daf-8, dapk-1, deb-1, dnj-7, dre-1, dyc-1, eat-20, eff-1, egl-15, egl-44, elo-3, epg-3, exc-5, exc-7, F26A10.2, F35H10.10, F47B7.2, F54D1.6, feh-1, fozi-1, frm-1, gas-1, gbf-1, gfi-1, got-1.2,
grh-1, H03A11.2, haf-4, haf-9, hda-4, hif-1, hlb-1, hlh-30, hsp-3, hxk-3, ifa-1, ifb-2, immt-1, itr-1, jac-1, K02G10.5, kgb-1, kin-2, kin-20, kin-29, kin-36, klc-2, klf-1, klp-3, klp-4,
lat-2, lec-1, lev-10, lev-11, lfi-1, lgc-21, lim-9, lin-14, lrp-1, lrp-2, madf-9, mans-2, maph-1.1, mbl-1, mca-1, mca-2, mca-3, meic-1, mpz-1, mrp-1, mup-4, myo-1, myo-3, myrf-1, myrf-2,
ncr-1, nep-17, nep-22, nhr-3, nhr-85, nlg-1, pan-1, pat-4, pcca-1, pcp-2, pcp-3, pho-1, plx-1, plx-2, pry-1, ptc-3, ptp-1, ptrn-1, R07E3.1, rig-3, rig-6, rpm-1, saeg-1, sca-1, sdha-1,
sec-16A.2, sel-2, sem-4, set-27, sma-5, sma-9, smp-2, snf-12, sup-37, suro-1, syg-1, T10H10.2, tag-343, tax-6, tmc-1, trak-1, tsp-14, twk-8, unc-116, unc-15, unc-22, unc-49, unc-51, unc-54, unc-68,
unc-73, unc-82, uso-1, vab-10, vab-19, vha-11, vha-12, vha-16, vha-5, vha-6, vhp-1, Y16B4A.2, Y32F6B.1, Y38F2AR.12, ZC190.4, zfh-2, zyx-1
